Organism: Homo sapiens
Source: miEAA, GO Annotations indirect mature

microRNAs (2):
hsa-miR-1-3p hsa-miR-26b-5p

microRNA set: creatinine metabolic process (GO:0046449)
